Organism: Homo sapiens
Source: Harmonizome dataset GeneRIF Biological Term Annotations
Set type: biological term
Association: gene-biological term associations from literature-supported statements describing functions of genes
Measurement: association by literature curation

Genes (41):
ABCB1, ABCG2, APP, AQP4, CASP3, CD14, CHRNA4, CRP, DHCR24, DRD1, DRD2, DRD3, EGFR, ERBB2, FAAH, GABRA1, GRM5, HTR1A, HTR2A, IGF1R, ITGAV, ITGB3, KDR, KRT8, LRRK2,
MAPT, MS4A1, OPRM1, PRNP, S100B, SLC6A2, SLC6A3, SSTR1, SSTR2, SSTR3, SSTR4, SSTR5, THAP1, TK2, TOR1A, TSPO

Set: pet
